ChIP_H3K9me3_19884255_mouseESC
Homo sapiens, Harmonizome dataset ESCAPE Omics Signatures of Genes and Proteins for Stem Cells

Study: PMID:19884255
Set type: PubMedID
Association: gene-PubMedID associations by PubMedID of publication reporting gene signature
Measurement: association by data aggregation

Genes (2102):
FBXO15, SVEP1, ATXN1L, HAPLN4, WNK2, MFN1, GAPDH, WASF3, ODF2L, RPL37, TBX18, RNF168, PGBD5, EIF2AK2, GBX2, ICAM4, NEBL, LBH, RELN, PLEKHH2, SEMA4G, LANCL3, MKRN3, GRIN2A, FLT1,
ALDH1A2, CRYGD, FARP1, ABCA1, NAIF1, BARX2, HSD17B2, TMPRSS12, SIRPA, GRIK3, HS3ST6, ST8SIA5, ADCY3, SLC60A2, ORC2, DGLUCY, PPAN, GREB1, NIN, NPPC, FAM78A, PDGFC, OSBPL6, H2AC1, DHRS3,
ALG11, ITGA8, TAMALIN, PRR18, PDE11A, DCDC2, MYCN, ROBO1, PAK1IP1, SDK2, KDM2A, MACIR, KANK4, RAI1, PCSK9, SLC7A2, OBSL1, HSP90AB1, CMTM8, NUPR1, GNG12, TFAP2E, RGS20, STEAP2, CLIP2,
PXT1, NR2F1, ZNF706, ADRA2B, FBXL13, ZNF629, LHFPL3, SGPP1, TSPAN18, AEN, MTR, GRM8, PRKCH, NPNT, BFSP1, PLXNA1, LZTS1, WSCD2, KIF2A, ANKLE2, NRCAM, NFIA, PRSS48, VWC2, PRKCE,
PTF1A, RPL17, NRG3, PPP2R2C, FBN2, TMEM267, ADAMTS1, EDNRB, MARS2, LEKR1, SLC3A2, CHRNB2, TRIM62, HSF5, PGK1, TMEM158, CPEB2, DNAH11, GNG4, MMP28, DDX4, GRM7, TMEM178A, TAF7L, RCOR2,
ARHGEF26, RACK1, KISS1R, NDN, UNC13B, NTRK2, GJB3, EEPD1, PRICKLE2, GOLIM4, GART, IMPA2, TRIM50, RAB6B, MYRIP, SCARB2, SOX9, SP8, APLP1, SLC6A9, CIB2, FERMT1, MORC3, MAFA, CAP2,
KREMEN2, RGS17, NKX2-1, LONP1, HOXD10, HLA-DRB5, PTPRM, CD24, RHOBTB2, HECW2, OCLN, NTRK3, ADRB1, HMGN3, FKBP5, SOX13, DRC4, SEL1L3, AGRN, JUN, PRKCA, TSHZ1, NKX2-8, SPART, ST8SIA4,
GFRA3, IFITM2, RPL15, PTPRT, SNCAIP, POGK, GAS1, CCNL1, MEOX2, GPC2, GPHN, ADAMTS7, H2AX, HOXD3, SLC25A33, KCNMB4, TRIM71, SPNS1, STXBP1, CHST2, GRM3, JAK2, PPP2R2B, SDC1, HTRA1,
UBASH3B, TIFA, KBTBD6, ZNF575, PRR15, HTR1F, CCR10, BMI1, ZRANB2, MPST, SCARA3, CAV1, ADRA2A, PAX7, HAUS4, PTPDC1, ADAMTS2, TRIM42, RAX, YAF2, TLCD4, DDAH1, ZNF521, OLIG2, NEFH,
PCDHGB3, EGF, HS3ST5, TMEM108, PMAIP1, EFNB1, P2RY1, NIPA2, FJX1, TMEM132E, MOXD1, MOB1B, FNIP1, RHOBTB1, THEM6, RGL3, AK3, RBM24, THRB, MTO1, COL4A1, JPT1, MNX1, STAU2, PPP1R35,
NPR3, SPMAP2L, LGI2, B3GAT2, COLGALT2, PPM1L, PTPRS, HLX, PARP8, PCDHGA11, APCDD1, CDKL4, ARHGAP31, RPL7A, PPP1R15B, SYT10, DMAC2L, MCOLN3, ECPAS, N4BP2L1, CTSH, FGFR2, CPN1, POU2F3, SPHK1,
ARL4D, TLX2, ATF3, RNF150, FBXO2, PCDHA1, ADAM12, TCFL5, ROR2, POU3F3, TRIB2, EGR2, NHLH2, CCNB1, VSTM2L, ST6GAL2, KIF21A, INSM1, IRF8, SGCE, SIDT1, ANKRD63, PTGDR, TSLIG3A, KIF1A,
CRTC3, MCOLN2, LOX, IRX1, TBX5, EVA1C, DLX3, GPC1, H1-10, ATP5F1B, PTPN5, HNRNPA3, KCNIP1, FCER2, PPL, NEUROD6, OPLAH, CSRNP3, ARTN, EFNA3, BHLHE23, SESN1, DENND5B, DUSP8, FGF14,
MAEL, HOXD1, ESYT3, PHF24, PTCH1, BET1, SLC27A2, SCUBE3, OVOL1, BCL3, FOXO6, HOXA3, CRABP1, CCDC110, LRRC8B, AMER2, CALCA, INHBB, RORB, SPATA3, PLOD2, JDP2, ICA1L, BHLHE41, AGGF1,
GALNT10, PCDHGA9, TUBB, SCN5A, FIGNL1, CHD3, NCK1, SLIT2, SLC30A10, RBMXL2, DSCAML1, HOXA9, SAMD12, FYN, TMEM220, VAMP3, PCDHAC2, FBXL4, CXCL14, SRSF9, SOHLH2, MAP6, GADD45G, KCNMA1, ELOVL5,
VANGL1, PCDH11X, ADM, IL3RA, UNCX, WSB1, OLIG3, FGF9, METTL27, PGAM1, ADAMTS8, PGR, IGFBP5, TAAR1, ISL2, DDX54, ALKBH5, TUB, LRRC4, TTYH3, EFR3A, SP5, GLIS3, TRIM44, ZDHHC19,
PTPRO, NT5E, NKX2-2, RPL23, ARNT2, SAMD4A, TRPV4, KCNV2, MAP3K5, CNPPD1, HIVEP2, RPL13, BTK, MAF, GCC2, TNFSF13, NOS1AP, NFATC1, MEX3A, TNRC18, CCER1, LBX2, RCSD1, SOX2, LACTB2,
CRKL, PCDHGB7, CORIN, PCDHB17P, GCGR, RIOX1, COLEC12, BCOR, TP73, POLRMT, SLC6A17, TRIM17, DLX5, TSPOAP1, HOXA13, DHX9, NKX6-2, ITPRID2, LRATD1, PRAMEF8, EEF1D, HS6ST3, RCAN2, UBALD2, RAB32,
NKAIN2, GALNT16, CADPS, SLC16A2, VGLL2, CABP7, AQR, CA11, LBX1, FST, DTL, ZFHX4, PTX3, SOX17, PLAGL1, NKX2-5, PCDH1, GRTP1, SPATS2L, WNT9B, HAS1, CITED4, NEK1, CASKIN1, PDLIM2,
PDS5B, BCR, POMT2, PELI2, HES7, NXPH4, CD63, ZNRF4, CDX2, TCAM1P, BLCAP, DAB1, UNC5C, GADD45B, VAMP2, SSBP2, SLIT3, LGALS9, ATF1, GLRB, RAPGEF4, GPX4, SHISA2, SON, BRD2,
SIX5, GIMAP5, LGI3, CNNM1, UBR7, SLC2A9, NTN1, RTL1, WHRN, PAQR9, SH3PXD2B, BDNF, CALCR, SULF2, IGDCC4, ZBTB37, NT5DC3, ARID3C, ZNF445, ZMIZ1, PIAS2, SIGMAR1, OGFOD2, TBC1D12, VDAC1,
TLX1, SOWAHB, SLC22A17, ANKRD44, ATXN7L3B, YLPM1, PEX14, H3C2, NLN, GATA3, GNAL, ANKRD27, MDFI, ATF7IP, KIRREL3, SLC15A1, PLK2, HR, MEPCE, CENPB, APBB1IP, KLHL9, ASPNAT, ACTG1, NPTX1,
DPPA3, SATB2, MATN4, ZXDC, STC2, G3BP1, MRPS14, TCF21, ZSWIM1, CMC1, TMEM229A, CHRD, XKR4, ITPRIPL2, NECAB2, KLF9, PSRC1, MMP15, FBLN1, PCDH17, PCDHB11, HOXB4, MGAT3, MYL7, CLMN,
RAB35, PIM3, MMP25, REPIN1, ATP8A1, HS3ST3B1, KCTD1, ME1, RPL39, SSR3, SLC2A3, EYA4, E2F6, KLHL14, DUOXA2, PTH1R, GRB10, CDC42EP1, SPEG, H4C16, VAX2, ARF1, CYP1B1, TSNAX, TNFRSF25,
DPH1, FZD10, ETHE1, GAP43, ENPP3, PCDHGB5, CYP51A1, PI4K2B, NR5A1, JPH1, GPR12, GJC2, MFAP3L, TCERG1L, FOXJ2, VIPR2, RHOBTB3, ADRA1D, RING1, WDR20, C1QTNF4, NKX6-1, NAGS, COMMD3, PITX1,
LTB, TNXB, PPP3CA, RPL36A, GABRA4, HOXA6, LAPTM4B, HES6, ANLN, PRDM16, TST, SLC39A8, HOXA2, SMIM19, C1orf216, CHFR, ZDHHC14, ARHGAP27, PCDHA12, FGF8, UFSP2, LEP, TMOD1, PRPF4, PFDN4,
TMEM150A, PHOX2A, LY6H, SDCBP, CLEC11A, CNKSR2, PRR16, RNF167, C1QL1, RPS19, ZNF335, PFKP, HSPA8, PHLDA3, LMO4, EEF2, ATXN1, SPP1, POLR2M, BARHL1, MAP7D2, VSTM2A, P2RY2, DHX37, GATA2,
AP3S1, GSTM5, PLD5, SLC25A11, PCDHA8, ANGPTL6, PTPN13, ZCWPW1, SLC35B2, DDIT4, SUMO3, EIF4E1B, FOXF2, CYFIP2, SLC35F1, FAM162A, ABHD6, PYGO1, CACHD1, TERB1, PANX2, FCGR2A, ARHGEF15, LUM, DLL4,
CXXC4, ABCA5, NTNG2, BARX1, ADCY7, ZNF536, IKZF1, PAK5, SNTG1, GRIN2C, MED22, SCRT1, PANX1, SFRP5, SKOR1, NR2F2, CHSY3, MTUS2, CYP2R1, KIF24, SAMD5, HTR1B, KCNA2, KDM3A, MEST,
TRIM24, DNER, RGMA, SKA1, CUEDC1, ANKS6, CASP8, BICC1, C2CD5, LHX1, FAM181B, PELO, RRAGD, MIMS2, NDUFA1, GRM6, SPAG4, LNPEP, ARHGAP26, LTB4R2, FOXC2, EPAS1, NECTIN1, L3MBTL3, XKR9,
FAM184B, SH3BP5, ZNF800, PPP1R16B, EIF3F, ADAMTS17, LAMB1, FOSL2, MACROD2, SORCS3, CATSPER3, ASIC4, SEC24C, FOXL1, TM6SF1, RBP4, COX6C, EFNA5, FLG2, POU3F2, PCDHGA10, CPD, NKAIN3, CHST15, NRXN1,
FGF19, ASIC2, CDK14, FEV, NDST2, SFRP2, UGGT2, NEURL1B, KAZALD1, PRKG1, PLEKHM3, RPS4X, MRPS25, KCTD15, LRP1B, TM4SF20, THBS1, MLLT3, RITA1, FOXB1, PLEK2, SH3GLB2, VIPR1, HSD17B1, ADGRG6,
XRN2, KIF3C, SLC25A25, RNPEP, TNP2, RBPJL, AGTPBP1, BCAN, CHRAC1, RPL23A, HNRNPA1, MYB, PRMT8, DHRS7, PAQR6, HYOU1, MMP10, PHOX2B, TANC2, PPP3CC, SNCB, CCND2, ICAM5, BMP4, GNG13,
CHST7, PDE3A, PRMT2IP, PPP4R3B, PTPRG, DMRT1, CNTNAP1, AGPAT4, APOC1, MXI1, NHLRC1, MAEA, PROSER2, TNFRSF11A, ZSWIM5, OSR2, RPS27A, ZCCHC3, COBLL1, C1QL2, PENK, KLHL15, CYP26A1, KDR, RHOQ,
DNAJC22, CIDEB, FIGN, EPS8, GHSR, CTDSPL, VSIG2, KCNJ4, ACP5, RPS29, ZNF280D, ALPI, POLM, RPL38, EPB41, ADCY2, CAPN8, ELFN2, REEP1, GPR3, ZSCAN5B, PTPRJ, ELOVL3, CXCR4, SLC35E3,
KCND2, PCDHGA12, TGFBR2, PPP1R14C, WNT9A, PLEKHH3, JARID2, FDX2, ABCA2, IL18, TBX4, DOK6, TBX15, OTX1, RYR2, RIPOR2, SOD3, HS3ST3A1, IRX5, SOX18, ATXN10, GFI1, PGBDF, B3GNT6, TMEM215,
RNF144A, KDM8, PLXNC1, TDRKH, PSMD3, PIGQ, CADM4, PFKL, FOXA1, AHCYL2, MC4R, CREB3L3, PROX1, APMAP, PITX3, IMPACT, ADGRB2, TSHR, MDGA2, HOXB9, SSTR4, SNTB1, NCS1, HOXD12, DDX25,
SEZ6, ZNF516, NR4A3, DPP6, FMNL2, FSCN2, SLC6A5, NOL7, ZFPM2, ACTR10, AXDND1, PBX3, TMEM50A, SUMF2, NCAM1, FGFR3, NR3C1, CACNA1D, GNS, FOXD1, DCTN4, LHX2, ANKIB1, PANK4, SLIT1,
RHBDF2, HDAC2, ABCC6, GTF3A, DUSP26, CACNA2D3, ANAPC11, POU3F1, KITLG, AIF1L, NGFR, RRN3, ESS2, HOXA1, AXIN2, CHST8, VAV2, EMILIN2, HES5, GRID1, EGLN3, DMRTA2, MRTFA, SEMA6A, ALCAM,
KL, P2RX5, MCL1, AKR1C3, PDE10A, FOXF1, EEF1A1, KCTD20, LPAR1, GP1BB, CITED1, SOCS7, CDKN1A, DLX4, MEX3D, FOXA2, GIPC1, RYBP, SOX30, SALL3, RFX4, DUT, EYA1, NUCKS1, CADPS2,
CCR9, PLAAT1, MBP, MKX, INTS5, ALOXE3, PDE4DIP, UTS2R, MFSD1, ARL6IP4, SDK1, SLC2A1, ESPN, TMTC1, NCAPG2, SLC25A31, PWWP2B, EIF4G3, NEIL3, RASSF2, JAM2, SOCS1, OVOL2, R3HDM4, RPS15,
C18ORF21, NNAT, MAN1C1, UST, MOAP1, EN1, PXDN, SEPTIN10, LYRM7, IRX3, SURF1, NMU, DDIAS, IGFBP4, ACOT6, GPC3, PRDM6, PCDHGA8, RNF125, EGR1, EIF1AX, TSPAN2, ENO3, BRIP1, POU4F2,
SFTPC, FAM184A, CBLN4, SOWAHA, ALKBH3, F8A1, ZNF566, ADGRB1, STYXL2, MFAP2, CDH3, RASIP1, DPYSL5, PRR14, PCDH7, INTS7, SIX6, TRPC6, IRS1, TIMP2, SOWAHD, NOG, DDX39B, BIK, MKRN1,
ST14, RBP3, MYC, SLC9A7, PON2, HMX1, CNIH3, SLC16A3, TEX12, CLIC6, CYP4V2, EXOSC3, CSGALNACT1, HCN1, KCNT1, DIPK1C, PAX9, SLC9A2, DBX2, MVB12B, DNAJB3P, OXTR, LTN1, PFKFB3, NCOA1,
UNC5D, CPNE5, MAPT, COQ2, TLX3, TBX2, EIF4G2, NTN4, B3GALT6, ALDH5A1, JAG1, SPPL3, NETO2, MSH2, ZER1, PTPN14, TOM1L1, WRAP73, SOX3, PRRX2, TENM4, JPH3, KLF3, PRICKLE1, ARAP1,
TESC, SHMT2, RNF220, DNAAF9, PSMD7, PARD6B, HLCS, PCDHGB2, IFT172, DBNDD1, HOMER2, PGAP4, PIK3CG, FAM3D, RPRM, CDKN1B, PCDH8, C3orf70, GPC5, SRSF2, HTR4, UGCG, EBF4, DLGAP4, B3GALT5,
MEGF9, RTN4R, ATOH1, GPA33, NKD2, WDR86, HIPK2, SLC51A, FOXC1, TMTC2, RPE, SPATA22, SNRNP48, TLCD3A, TSACC, LMO2, SGIP1, VWA2, TAL1, CYTH3, PHKA1, TADA1, SPAG8, ECEL1, NFIL3,
TRIM68, SLC16A11, PACSIN1, TBX21, RPL3, TOP1, HOXD9, POU4F3, NAP1L5, HOXB7, GJA3, ZNF865, TOR1B, HACD3, FGF12, FHDC1, MARK1, MLXIPL, ZNF524, SMAD6, ATP8B1, COASY, DHRS4, FZD8, IER5,
USP29, ZNFX1, RFC5, EBF1, GP5, PEG10, FOXL2, SSX2IP, HHIPL1, RIMS2, MID1IP1, PCDHGA4, LEPR, TP53I13, EIF2S1, GDPD5, CRIM1, BSG, ZHX1, GPR142, DCTD, SVIL, RTN4RL2, FOXB2, ERCC3,
SLC29A1, CABLES1, KRTAP5-5, ADGRB3, LORICRIN, GTF2IRD2, HOXA7, ADAM11, RHBG, CLDN7, RPS6KA4, FBXL21P, RGS7BP, PDHX, CRTAC1, LRRN1, ZNF48, PCDH10, ASPA, SHISA6, SLC32A1, PPM1E, DISP3, LOC100505767, HCFC2,
NSD2, AURKB, GALNT13, SEMA5B, UGT1A3, SYT9, THBD, MMP17, GAB1, GDA, LRRC8C, IRS4, RGS9BP, PKIG, ENOX1, ARHGAP19, SHANK3, CHST11, CDS1, CTRC, GBGT1, CHRM4, CAMKK1, INSM2, ANKH,
CCDC177, RGS2, UNC5B, MTDH, CSF1, AQP11, DLK2, CCDC184, ANXA2, SLC1A6, HMOX2, DNAJB4, RNF215, KCNH1, KCNQ5, ZNF382, MARK3, MAPKAPK2, IRF2, FUBP1, ATP12A, RLIG1, LRFN5, HOXC12, CCDC28A,
NFIX, DCTN3, KICS2, HSPB1, RIPPLY3, ATP5F1A, RPP38, SLC7A10, HIPK4, CORO6, MCTS2, FIZ1, KHDRBS2, KCTD8, SLCO2A1, FOXD2, DNMT3A, BIN1, TGFB2, PWP1, PNPLA1, CLSTN1, NOMO1, CNTLN, RASGRF2,
ABHD15, SEPTIN5, WNT6, P2RX7, SHE, SERPINB6, LYZL4, PDZD8, FBXO32, PTGER3, ATP6V1D, ADAP2, HTRA4, SNX5, PKD2, STAG3, SBSPON, TBC1D4, ST8SIA3, SLC9A3, GPR139, CAMK2B, MAB21L1, FIBCD1, PDLIM4,
FOXQ1, SLC16A14, EPPK1, PODXL, KLHDC1, NOP58, RASD1, OPTN, GCKR, BCAT1, TTLL4, ZDHHC2, UBE2S, WNT4, MFSD11, TMSB15A, PPP1R10, PSMB8, HRK, APPL2, POPDC3, KCNH3, DBX1, TFAP2C, DLX2,
TTLL9, FREM2, HMGCR, PAQR4, C1QL4, BBX, PM20D2, RPS3A, APBA1, STXBP6, SOBP, GJA4, ITGB5, COL4A2, KLF4, H2AJ, FTL, ETS2, ELFN1, GATA5, USP25, ADCY5, RXFP3, PTPN18, SDF4,
BNIP3, TOB2, RPL10A, HS6ST2, TNFRSF21, P3H1, IRX4, ZIC2, ADAMTS15, CCN1, YIF1A, IFFO2, FZD4, WNT5A, DBNDD2, VOPP1, MIX23, ACAN, CA4, KCNQ4, ISL1, SRD5A3, NFIC, DLL1, KCNK4,
TBX20, GRWD1, C20orf96, HOXA4, GRIK2, HLA-DRA, AQP5, INHA, SH2B2, NRN1, CEP57L1, EVX1, CACNA1G, SEMA3F, EEF1E1, PITX2, GPC6, RNF130, SFTPD, TLE3, SIX2, SLC1A2, LRTM2, MCUB, SLC10A7,
TCF12, FMNL1, RESF1, DMRTA1, HMX2, MAN2A1, NCAM2, PRDM14, BHLHE22, KCNK13, CEBPD, TXNIP, VSTM2B, AGAP2, HOXC13, PKP2, PUS3, DTX1, ITGA1, TIPE3, KLF2, KCNU1, CACNA2D2, ANKRD13B, STARD10,
FBXO46, MAL2, TRIM47, EVA1A, SMOX, PRKAR1B, RTN4RL1, SLCO3A1, DOC2B, BEND5, AKAP19, PAX2, TRPC1, NACC2, SURF2, NEUROG1, RGMB, VPS4A, PLEKHG4, RPS11, DPF3, SPTBN4, SEMA6D, PRKAA2, RFTN1,
PLCL2, CHSY1, SEPTIN1, MATK, FOXD3, SH3RF2, KLHDC8A, CWH43, FOXN4, FRYL, DRD5, PLXNA2, CEP83, ZEB2, WNT5B, CASC3, GPAT3, ADGRL3, GDPD3, BMF, POC1B, NRP2, ZNF436, CNOT11, TDRD1,
ASXL2, AKNA, CPEB1, UAP1L1, RPS12, SYT2, TTC19, SLCO4A1, ADRA2C, PHF21B, RTRAF, TCL1A, GALNT4, TMCC3, MYO5A, OSBPL5, SOCS3, SCAND1, CREG2, SLC20A2, KCNJ2, TBR1, GJB2, NKX3-2, POU4F1,
PAX1, RPS8, ASIC1, RGCC, MDGA1, CRYGA, EIF2B5, MSC, IGSF21, MAFB, MN1, MIGA2, RCBTB1, KCNN2, ST3GAL4, SSTR3, SLK, SBNO1, ANK1, GIT1, IRX2, GPR26, RPL19, ONECUT3, LHCGR,
HENMT1, ARHGAP20, EFNB2, MGME1, LYPD1, TMEM151A, MIF, PLXND1, VEGFA, ENO2, LHX9, PRKG2, PLCB1, EPHX4, ARMH3, DRGX, AFAP1, IL11, HELB, CCT3, ZFP36L2, FAM149B1, CDH22, EPB41L3, HS3ST2,
ANKRD13A, KCNK2, DPYSL4, NKIRAS1, KCND3, ONECUT2, NAPG, ABCG4, S1PR4, C16orf78, EDIL3, GFOD1, CBX5, HRH1, ARHGEF17, TFAP2A, RFXAP, GNAS, ST8SIA2, AMPH, KBTBD12, SATB1, CDK8, LTB4R, RABGGTB,
RTP4, CACNG4, CREB3L1, ATP2B3, ASCL2, EIF5A2, CYP4F22, RET, TBC1D1, EPHX2, GATA6, SOX4, LTK, CYP24A1, HMGA2, PDE6A, TGFB1, NPHS2, CCDC106, ACOT1, C5orf15, HRH2, SLC17A9, P4HA2, NPTX2,
ARRB2, APP, CA7, NKX3-1, GPX2, COL8A2, MPP2, SLC1A1, IFNLR1, RBMX, DYRK3, RAB23, ZRSR2P1, PARP12, CCK, EN2, NHS, FOXD4, SLC6A20, FAM110C, SLC45A2, C18orf32, NR0B1, GMFB, SDC4,
KCNG3, EED, PPARA, KLHL40, EGR4, TDRD6, DUOX2, ZNF768, HPSE, ZBTB16, VILL, ITPR2, CERS6, TGFBR1, FHL2, VLDLR, SRSF12, GATA4, NKX2-3, ATP6V1E1, BOLL, FUT2, KRIT1, HOXA5, CGRRF1,
PCDHA9, CEBPA, MS4A10, SLC35D3, SH2D3C, RAVER2, SENP6, GAD1, SYNJ2, SYPL2, PHF2, ZNF771, LEMD1, GCK, MGLL, HOXD13, ACYP2, NELL1, DMBX1, PHF5A, IHH, SYT6, HNRNPU, SMC1B, CYP2U1,
NLGN1, EGR3, MYO5B, FAM217B, LPGAT1, CBLN1, ADAMTS3, CCND1, SHISA3, ZNF579, RHCG, TPBG, KLRG2, PARVA, UBE2J1, WNT2, POPDC1, DNAJA4, HOXC10, EMILIN3, ID3, SRRM1, DMRT3, PLS1, NKAPL,
IGFBP7, ZMAT3, LRP8, RIOX2, GIMAP1, SGPP2, FZD2, SPINK2, BCL6, RAB31, TSHZ3, HSP90AA1, PIP5K1A, PPP1R9B, GALNT6, GALR3, NOPCHAP1, ST3GAL6, FADS3, JAZF1, EGFLAM, VAMP5, OTP, FHOD3, VAV3,
KCNA7, EPHA6, CFAP96, CHL1, FLII, IGF2R, COX7A2L, BEND6, ADGRE5, ADORA2B, SLC30A2, CCBE1, HTR5BP, SIM2, TLCD1, GSTZ1, CAMK1G, MAFK, LRRC3B, PFN1, MSI1, PCDHA4, ETF1, WEE1, RASEF,
RAB3GAP1, LSM2, RPS15A, PPP1CC, ARHGEF40, ADCY8, PTGR3, P2RX4, SHH, SYT16, RPRML, NFATC2, KCNS2, HOXB2, GDF7, CLCF1, RASGRF1, BLVRB, EIPR1, FPR3, SLC25A48, GFRA2, BARHL2, ZFPM1, MRPS30,
GPM6B, NGEF, NEFM, ADCY1, PRDX1, CHD7, TWIST1, RPL21, RNF128, HMGB2, SYT7, PHF19, SYT12, RPS9, TP53I11, HAND2, SLC18A2, WNT7B, NR2E1, DHRS2, PRMT5, SLC17A7, TXNL4A, CGAS, HOXB3,
OPHN1, ABTB3, ANXA9, H2BC1, C1orf50, F2R, FEZF2, SNX7, FSCN1, RASSF5, AFAP1L2, WFDC2, NAPB, ZBTB7C, KHDRBS3, KLHL28, BCL11A, SEZ6L, GAB2, STK39, BMP1, ARMC10, DDIT3, ACOT12, ID4,
ARHGAP10, C14orf39, ZBTB39, RTL6, ARHGEF19, TWIST2, CENPA, TRNP1, SLC22A3, RASSF10, ASPDH, SLC18A3, SLC38A2, F2RL1, SCGB3A1, THPO, ALDH1A3, RBAK, DMRT2, BMERB1, RUNX1, NBL1, TGM2, ARPC5, SNAP91,
LEF1, NUDT2, SLC24A4, PRPF39, NDNF, DLK1, RASGRP1, CDH4, CTIF, TBX1, APBA2, SELENOI, OXCT1, GIT2, PRSS54, STX17, FNDC4, ADORA1, TRIM32, CDC26, HTR7, AUTS2, RPL31, USP44, ACO2,
HCRTR1, ASH2L, TDG, HMX3, ATG12, B4GALNT1, HPCAL1, GCHFR, FUT7, BAIAP2, PCDHGB6, RDM1, ARRB1, RSPO1, MIIP, HCN4, TIGD5, MSX2, NKX1-2, ONECUT1, CAPN2, APLN, NNT, SLC41A2, PLVAP,
ANKRD37, BMP7, GOLGA7, NEUROD2, TMEM266, PCDHGB4, ZNF503, FBXO44, ZSCAN20, SPOP, LY6E, GLIS1, ZYG11B, SYT17, ZFP57, SLCO5A1, AKT1, HSP90B1, DBP, MEGF11, INA, EFHD1, TERF1, SPTY2D1, PDE3B,
FADS1, TRAPPC12, LONRF3, OTX2, GRIN2B, KLHL24, EIF1, IMPDH2, ACRV1, SMARCD3, SEMA5A, NPTXR, FZD6, TBXT, CRY1, MSRB3, CUX1, SHC4, ALYREF, TEX19, NEGR1, SEMA7A, WNT1, FKBP6, BCL11B,
ECD, TBC1D13, PLEKHF2, HELT, A4GALT, PLLP, PCDHA11, CSHL1, CSMD1, KREMEN1, ABTB2, KIF26B, SSTR2, MAN1A2, SMARCA2, CACNB1, SLC16A8, BMP2K, THNSL2, HCN2, CARD19, RPL11, SOX21, ELOVL4, SNX18,
RPS17, PIGY, ATOH7, CACNA1H, MSX1, FZD7, MPPED1, LOC102288414, TPRA1, PRDM8, NPAS2, NOTCH4, PALM2AKAP2, SHKBP1, DENND2C, PCDHA3, FZD1, TMEFF2, KCNC4, H2AZ1, SOX1, CACNA1I, CRIPTO, CPXM1, VCAN,
PLSCR4, SIX3, EPHB2, RPL13A, TMTC4, GNG10, ANXA5, GALNT17, C21orf91, NPAS3, STK32C, NTMT1, SEMA3D, ABHD3, MRPS18B, TPD52, NOP56, TAF1C, RIPK4, RIN3, SLC30A3, PAPOLB, PRKAG2, EIF4B, CCNH,
PINK1, ASCL1, FOXP2, ASB8, GBX1, HDGFL3, CLIP4, BHLHE40, ITPKB, SMC3, ERCC4, L2HGDH, TMEM44, FOXO3, ETNK2, FGF5, ATP1B2, ETS1, GUCY2EP, CNN2, RASL10A, CASZ1, LYSMD2, MORC4, SYCP1,
LARP1B, BMP2
